Gene list: Cell septum part
Species: Homo sapiens
Database: Enrichr library Jensen COMPARTMENTS
Set type: proteins located in a subcellular compartment
Resource: http://compartments.jensenlab.org/

Genes (12):
ABCG4, AKTIP, CDV3, CFAP97, CLPP, CYP4V2, DNM2, HTRA1, MAPT, RAD51, TBX22, ZC3HAV1
